Organism: Rattus norvegicus
Source: Gene Ontology annotations
Aspect: biological process
Further genes annotated only to more specific terms: 367
Evidence codes: IBA biological aspect of ancestor; IDA direct assay; IEA electronic annotation; IEP expression pattern; IMP mutant phenotype; ISO sequence orthology; ISS sequence or structural similarity; TAS traceable author statement

Genes annotated directly (63):
- Abcc1 (ATP binding cassette subfamily C member 1): involved in, IMP PMID:17050692
- Acp5 (acid phosphatase 5, tartrate resistant): involved in, IMP PMID:19854170
- Ager (advanced glycosylation end product-specific receptor): involved in, IMP PMID:19380826; IEA
- Aif1 (allograft inflammatory factor 1): involved in, IDA PMID:16157606; IMP PMID:16157606; ISO
- Akt2 (AKT serine/threonine kinase 2): involved in, IMP PMID:19330838; ISO
- C3ar1 (complement C3a receptor 1): involved in, IMP PMID:18635264; IEA
- Ccl24 (C-C motif chemokine ligand 24): involved in, IBA; ISO
- Ccl5 (C-C motif chemokine ligand 5): involved in, IBA; ISO
- Ccn1 (cellular communication network factor 1): acts upstream of or within, ISO | involved in, TAS PMID:11897702; IBA; ISO
- Cd274 (CD274 molecule): involved in, IMP PMID:21717117
- Cpeb1 (cytoplasmic polyadenylation element binding protein 1): involved in, IMP PMID:23360795
- Csf1 (colony stimulating factor 1): acts upstream of or within, ISO | involved in, IMP PMID:8304053; IEA
- Csf2 (colony stimulating factor 2): involved in, IMP PMID:8304053
- Cttn (cortactin): involved in, IMP PMID:18768925
- Cx3cl1 (C-X3-C motif chemokine ligand 1): involved in, IDA PMID:17114429; IBA
- Cxcl10 (C-X-C motif chemokine ligand 10): involved in, IDA PMID:8798675
- Cxcl12 (C-X-C motif chemokine ligand 12): acts upstream of or within, ISO | involved in, IMP PMID:11820456; IMP PMID:19327017
- Cxcl16 (C-X-C motif chemokine ligand 16): involved in, IEA; IBA; ISO
- Cxcr4 (C-X-C motif chemokine receptor 4): involved in, IMP PMID:24924806; ISO
- Diaph1 (diaphanous-related formin 1): involved in, IMP PMID:16943426
- Erbb4 (erb-b2 receptor tyrosine kinase 4): involved in, IMP PMID:15355992
- Ets1 (ETS proto-oncogene 1, transcription factor): involved in, IMP PMID:19148472
- Fam89b (family with sequence similarity 89, member B): involved in, ISS; IBA; IEA; ISO
- Flt1 (Fms related receptor tyrosine kinase 1): involved in, IMP PMID:17651752; IBA; ISO
- Fn1 (fibronectin 1): involved in, IMP PMID:10634931
- Furin (furin (paired basic amino acid cleaving enzyme)): involved in, IMP PMID:15194465
- Gnai2 (G protein subunit alpha i2): involved in, IMP PMID:22936789
- Hmgb1 (high mobility group box 1): acts upstream of or within, IDA PMID:14744997
- Ilk (integrin-linked kinase): involved in, IMP PMID:16941698
- Itga5 (integrin subunit alpha 5): involved in, IMP PMID:18167060
- Itgb1 (integrin subunit beta 1): involved in, IMP PMID:15466886; IMP PMID:18167060; IMP PMID:19686792; IMP PMID:19705458
- Jak2 (Janus kinase 2): involved in, IMP PMID:15530849
- Kdr (kinase insert domain receptor): involved in, IMP PMID:17881084; IBA; IEA; ISO
- Kit (KIT proto-oncogene receptor tyrosine kinase): involved in, IMP PMID:18087667; IMP PMID:9283007; IEA
- Map2k1 (mitogen activated protein kinase kinase 1): involved in, IMP PMID:17183546
- Mapk1 (mitogen activated protein kinase 1): involved in, IEP PMID:15917991
- Mapk8 (mitogen-activated protein kinase 8): involved in, IDA PMID:12853963
- Mcam (melanoma cell adhesion molecule): involved in, IDA PMID:21042736
- Mmp2 (matrix metallopeptidase 2): involved in, IMP PMID:21637818; IEA
- Mmp3 (matrix metallopeptidase 3): involved in, IMP PMID:23142217
- Pdgfb (platelet derived growth factor subunit B): acts upstream of or within, ISO | involved in, IBA; ISO
- Pdpn (podoplanin): acts upstream of or within, IDA PMID:12853470 | involved in, ISO
- Pik3r1 (phosphoinositide-3-kinase regulatory subunit 1): acts upstream of or within, ISO | involved in, IMP PMID:15530849; IEA
- Plcg1 (phospholipase C, gamma 1): involved in, IMP PMID:20537760
- Pld1 (phospholipase D1): involved in, IMP PMID:18344600
- Pld2 (phospholipase D2): involved in, IMP PMID:18344600
- Plp1 (proteolipid protein 1): involved in, IMP PMID:16510724
- Prex1 (phosphatidylinositol-3,4,5-trisphosphate-dependent Rac exchange factor 1): involved in, IMP PMID:15858067
- Ptk2 (protein tyrosine kinase 2): involved in, IMP PMID:12631140; IBA; ISO
- Ptk2b (protein tyrosine kinase 2 beta): involved in, IMP PMID:16945503; IBA; IEA; ISO
- Ptp4a1 (protein tyrosine phosphatase 4A1): involved in, IBA; ISO
- Ptprz1 (protein tyrosine phosphatase, receptor type Z1): involved in, IDA PMID:11340082
- Rhoa (ras homolog family member A): involved in, IEP PMID:17488779
- S1pr1 (sphingosine-1-phosphate receptor 1): involved in, IDA PMID:11557736
- Smad3 (SMAD family member 3): involved in, IMP PMID:17545585
- Sphk1 (sphingosine kinase 1): involved in, IMP PMID:17200676; ISO
- Src (SRC proto-oncogene, non-receptor tyrosine kinase): involved in, IMP PMID:20537760
- Ssh2 (slingshot protein phosphatase 2): involved in, IMP PMID:18171679
- Tgfb2 (transforming growth factor, beta 2): involved in, IDA PMID:11014222
- Tiam1 (TIAM Rac1 associated GEF 1): involved in, IMP PMID:24123220; ISO
- Tlr2 (toll-like receptor 2): involved in, IMP PMID:26744383
- Tlr4 (toll-like receptor 4): involved in, IMP PMID:26744383; IEA
- Tnfaip6 (TNF alpha induced protein 6): involved in, IMP PMID:22912904

Genes annotated directly: involved in, ISO (106):
- Vegfa (vascular endothelial growth factor A)
- Mir21 (microRNA 21)
- Rock2 (Rho-associated coiled-coil containing protein kinase 2)
- Spry2 (sprouty RTK signaling antagonist 2)
- Stx4 (syntaxin 4)
- Tmsb15b2 (thymosin beta 15B2)
- Akt1 (AKT serine/threonine kinase 1)
- Lef1 (lymphoid enhancer binding factor 1)
- Rap2a (RAP2A, member of RAS oncogene family)
- Cav1 (caveolin 1)
- Actg1 (actin, gamma 1)
- Ccr1 (C-C motif chemokine receptor 1)
- Actn4 (actinin alpha 4)
- Mir711 (microRNA 711)
- Smim22 (small integral membrane protein 22)
- Mir182 (microRNA 182)
- Mir10a (microRNA 10a)
- Ror2 (receptor tyrosine kinase-like orphan receptor 2)
- Gli1 (GLI family zinc finger 1)
- Lamb1 (laminin subunit beta 1)
- Ccar1 (cell division cycle and apoptosis regulator 1)
- Cep43 (centrosomal protein 43)
- Adam17 (ADAM metallopeptidase domain 17)
- Lrrc15 (leucine rich repeat containing 15)
- Spag9 (sperm associated antigen 9)
- Trim32 (tripartite motif-containing 32)
- Gcnt2 (glucosaminyl (N-acetyl) transferase 2)
- Grn (granulin precursor)
- Igf1r (insulin-like growth factor 1 receptor)
- Grm1 (glutamate metabotropic receptor 1)
- Mir29b1 (microRNA 29b-1)
- Lamc2 (laminin subunit gamma 2)
- Egf (epidermal growth factor)
- Hras (HRas proto-oncogene, GTPase)
- Cdh13 (cadherin 13)
- Fermt3 (FERM domain containing kindlin 3)
- Atp8a1 (ATPase phospholipid transporting 8A1)
- Ntf3 (neurotrophin 3)
- Ppp3ca (protein phosphatase 3 catalytic subunit alpha)
- Smo (smoothened, frizzled class receptor)
- Atm (ATM serine/threonine kinase)
- Bmp2 (bone morphogenetic protein 2)
- Snai2 (snail family transcriptional repressor 2)
- Ube2i (ubiquitin-conjugating enzyme E2I)
- Mir181b2 (microRNA 181b-2)
- Tgfbr1 (transforming growth factor, beta receptor 1)
- Xbp1 (X-box binding protein 1)
- Hpse (heparanase)
- Clec7a (C-type lectin domain containing 7A)
- Ret (ret proto-oncogene)
- Il1b (interleukin 1 beta)
- Rhoc (ras homolog family member C)
- Cripto (cripto, EGF-CFC family member)
- Vsir (V-set immunoregulatory receptor)
- Myadm (myeloid-associated differentiation marker)
- Rhod (ras homolog family member D)
- Dapk3 (death-associated protein kinase 3)
- Cdc42 (cell division cycle 42)
- Gpnmb (glycoprotein nmb)
- Carmil2 (capping protein regulator and myosin 1 linker 2)
- Map4k4 (mitogen-activated protein kinase kinase kinase kinase 4)
- Ins2 (insulin 2)
- Mir296 (microRNA 296)
- Mir29b2 (microRNA 29b-2)
- Tjp1 (tight junction protein 1)
- Myo1c (myosin 1C)
- Mir181d (microRNA 181d)
- Adam9 (ADAM metallopeptidase domain 9)
- Mgat5 (alpha-1,6-mannosylglycoprotein 6-beta-N-acetylglucosaminyltransferase)
- Fam107a (family with sequence similarity 107, member A)
- Hgf (hepatocyte growth factor)
- Washc1 (WASH complex subunit 1)
- Acvr1 (activin A receptor type 1)
- Lyn (LYN proto-oncogene, Src family tyrosine kinase)
- Ntrk3 (neurotrophic receptor tyrosine kinase 3)
- Actg1l1 (actin, gamma 1 like 1)
- Mir29b-3 (microRNA mir-29b-3)
- Creb3 (cAMP responsive element binding protein 3)
- Mir210 (microRNA 210)
- Hspa8 (heat shock protein family A (Hsp70) member 8)
- Pdcd10 (programmed cell death 10)
- Nedd9 (neural precursor cell expressed, developmentally down-regulated 9)
- Vil1 (villin 1)
- Mmp7 (matrix metallopeptidase 7)
- Pecam1 (platelet and endothelial cell adhesion molecule 1)
- Mir181a2 (microRNA 181a-2)
- Tradd (TNFRSF1A-associated via death domain)
- Egfr (epidermal growth factor receptor)
- Mir151 (microRNA 151)
- Itga6 (integrin subunit alpha 6)
- Daam2 (dishevelled associated activator of morphogenesis 2)
- Igf1 (insulin-like growth factor 1)
- Mir181a-1 (microRNA 181a-1)
- Wnt5b (Wnt family member 5B)
- Mir29a (microRNA 29a)
- Mir208a (microRNA 208a)
- Bmp4 (bone morphogenetic protein 4)
- Adam10 (ADAM metallopeptidase domain 10)
- Mir181b1 (microRNA 181b-1)
- Twist1 (twist family bHLH transcription factor 1)
- Syne2 (spectrin repeat containing nuclear envelope protein 2)
- Synpo2 (synaptopodin 2)
- Twist2 (twist family bHLH transcription factor 2)
- Insr (insulin receptor)
- Numb (NUMB, endocytic adaptor protein)
- Tcaf2 (TRPM8 channel associated factor 2)

Genes annotated directly: acts upstream of or within, ISO (22):
Apc, Aqp1, Arhgap5, Arhgap8, Cbll1, Cd151, Col18a1, Coro1a, Drd1, Foxf1, Il4, Insm1, Irs1, Irs2, Mpzl1, Myo1f, Onecut1, Onecut2, Plau, Rras2, Selenok, Tfap2a

Genes annotated directly: involved in, IBA (27):
- Ccl1 (C-C motif chemokine ligand 1)
- Ccl12 (C-C motif chemokine ligand 12)
- Ccl2 (C-C motif chemokine ligand 2)
- Ccl4 (C-C motif chemokine ligand 4)
- Ccl6 (C-C motif chemokine ligand 6)
- Csf1r (colony stimulating factor 1 receptor)
- Flt4 (Fms related receptor tyrosine kinase 4)
- Pdgfc (platelet derived growth factor C)
- Pdgfd (platelet derived growth factor D)
- Sema3a (semaphorin 3A)
- Sema3b (semaphorin 3B)
- Sema3c (semaphorin 3C)
- Sema3d (semaphorin 3D)
- Sema3e (semaphorin 3E)
- Sema3f (semaphorin 3F)
- Sema3g (semaphorin 3G)
- Sema4a (semaphorin 4A)
- Sema4b (semaphorin 4B)
- Sema4f (semaphorin 4F)
- Sema4g (semaphorin 4G)
- Sema5a (semaphorin 5A)
- Sema5b (semaphorin 5B)
- Sema6b (semaphorin 6B)
- Sema6c (semaphorin 6C)
- Sema6d (semaphorin 6D)
- Sema7a (semaphorin 7A (John Milton Hagen blood group))
- Xcl1 (X-C motif chemokine ligand 1)

Genes annotated directly: involved in, ISS; ISO (18):
Rack1 F2r Fgf1 Pdgfra Gper1 Myoc Podxl Grb7 Elp6 Elp5 Hspa5 Ripor1 Fgr Rufy3 Cib1 Pdgfrb Sdcbp Bcar1

Genes annotated directly: involved in, IEA; ISO (47):
Carmil1, Hbegf, Snai1, Adra2a, Itgb3, Fermt2, Trip6, Mmp14, Cldn3, Mien1, Edn1, Sun2, Thbs1, Angptl3, Cpne3, Lgr6, Igsf8, Mylk, Cass4, Epha4, Col1a1, Cldn4, Ddrgk1, Epha2, Itgav,
Stat3, Has2, Casp8, Sod2, Epha1, Maz, Ephb2, Ppm1f, Rab40b, Itgax, Rictor, Zfp703, Dab2, Fzd4, Notch1, Elp3, Cldn1, Pik3cd, Pink1, Ezh2, Cdh5, Vegfc

Genes annotated directly: involved in, ISS; IEA; ISO (9):
Cemip, Ctsh, F2rl1, Fer, Mdk, Pak1, Prkca, Sh3rf2, Tgfb1

Genes annotated directly: involved in, IBA; IEA; ISO (5):
- Ccl7 (C-C motif chemokine ligand 7)
- Ccl11 (C-C motif chemokine ligand 11)
- Sema4d (semaphorin 4D)
- Sack1h (scaffolding CK1 anchoring protein H)
- Arhgef39 (Rho guanine nucleotide exchange factor 39)

Genes annotated directly: involved in, ISS; IBA; ISO (4):
Plet1, Fam110c, Ccl3, Pdgfa

Genes annotated directly: involved in, IEA (5):
P2rx4, Nrp1, Il1r1, Mmp9, F3

GO term: positive regulation of cell migration
Any process that activates or increases the frequency, rate or extent of cell migration.
Identifier: GO:0030335
Synonyms: up regulation of cell migration; up-regulation of cell migration; upregulation of cell migration
Parent terms: is a regulation of cell migration; is a positive regulation of cell motility
Regulates: positively regulates cell migration
Child terms with annotated genes: positive regulation of leukocyte migration (168); positive regulation of endothelial cell migration (142); positive regulation of epithelial cell migration (57); positive regulation of fibroblast migration (22); positive regulation of smooth muscle cell migration (90); positive regulation of cell migration by vascular endothelial growth factor signaling pathway (1); positive regulation of trophoblast cell migration (7); positive regulation of wound healing, spreading of epidermal cells (5); positive regulation of glial cell migration (17); positive regulation of substrate-dependent cell migration, cell attachment to substrate (3); positive regulation of cell chemotaxis to fibroblast growth factor (3); positive regulation of fibroblast chemotaxis (1); positive regulation of cardiac neural crest cell migration involved in outflow tract morphogenesis (3); positive regulation of mesenchymal stem cell migration (4); positive regulation of hematopoietic stem cell migration (2); positive regulation of metanephric mesenchymal cell migration (3); positive regulation of neuron migration (23)
